# positive regulation of mitotic actomyosin contractile ring contraction

Organism: Candida dubliniensis CD36
Source: Gene Ontology annotations
Aspect: biological process
Evidence codes: IEA electronic annotation

Any process that activates or increases the frequency, rate or extent of mitotic actomyosin contractile ring contraction.

Genes annotated directly (3):
- CNA1: acts upstream of or within, IEA
- DBF2 (serine/threonine-protein kinase): acts upstream of or within, IEA
- MOB1 (Mob1p): acts upstream of or within, IEA

Identifier: GO:1903473
Synonyms: positive regulation of contractile ring contraction involved in cell cycle cytokinesis involved in mitotic cell cycle; positive regulation of cytokinesis, actomyosin ring contraction involved in mitotic cell cycle; positive regulation of mitotic actomyosin contractile ring constriction; up regulation of contractile ring contraction involved in cell cycle cytokinesis involved in mitotic cell cycle; up regulation of cytokinesis, actomyosin ring contraction involved in mitotic cell cycle; up regulation of mitotic actomyosin contractile ring contraction
Parent terms: is a positive regulation of cytoskeleton organization; is a positive regulation of mitotic cytokinetic process; is a regulation of mitotic actomyosin contractile ring contraction
Regulates: positively regulates mitotic actomyosin contractile ring contraction
